Mast cells, Immune_plus
Homo sapiens, ScType database

Tissue: Immune_plus

Expressed markers (9):
- CD25
- CD32
- CD33 (CD33 molecule)
- ENPP3 (ectonucleotide pyrophosphatase/phosphodiesterase 3)
- FCER1A (Fc epsilon receptor Ia)
- HPGDS (hematopoietic prostaglandin D synthase)
- KIT (KIT proto-oncogene, receptor tyrosine kinase)
- SLC18A2 (solute carrier family 18 member A2)
- TPSD1 (tryptase delta 1)
